# MP_BOWED_RADIUS

Organism: Mus musculus
Source: MSigDB 2026.2.Mm, Mammalian Phenotype Ontology

increased curvature of the short bone of the lateral forearm

Members (18):
Amer1, Ccn2, Chkb, Cyp51, Evx2, Fgf18, Fgfr3, Gli2, Gli3, Hoxd13, Ifitm5, Il6st, Phospho1, Prrx1, Sc5d, Smpd3, Sox9, Zeb1

Exact source: MP:0004374
